iModulon: translation iModulon
Species: Escherichia coli K-12 MG1655
Database: iModulonDB, dataset precise278
Function: Enriched in translation machinery
Category: Biological Enrichment
Method: independent component analysis of an RNA expression compendium
Expression variance explained: 0.00%

Member genes:
- cyoD (b0429): cytochrome bo3 ubiquinol oxidase subunit 4 [Energy production and conversion]
- cyoC (b0430): cytochrome bo3 ubiquinol oxidase subunit 3 [Energy production and conversion]
- cysH (b2762): phosphoadenosine phosphosulfate reductase [Amino acid transport and metabolism]
- rplM (b3231): 50S ribosomal subunit protein L13 [Translation, ribosomal structure and biogenesis]
- secY (b3300): Sec translocon subunit SecY [Intracellular trafficking, secretion, and vesicular transport]
- rpsE (b3303): 30S ribosomal subunit protein S5 [Translation, ribosomal structure and biogenesis]
- rplR (b3304): 50S ribosomal subunit protein L18 [Translation, ribosomal structure and biogenesis]
- rpsH (b3306): 30S ribosomal subunit protein S8 [Translation, ribosomal structure and biogenesis]
- rpsQ (b3311): 30S ribosomal subunit protein S17 [Translation, ribosomal structure and biogenesis]
- rpmC (b3312): 50S ribosomal subunit protein L29 [Translation, ribosomal structure and biogenesis]
- rplP (b3313): 50S ribosomal subunit protein L16 [Translation, ribosomal structure and biogenesis]
- rpsC (b3314): 30S ribosomal subunit protein S3 [Translation, ribosomal structure and biogenesis]
- rplV (b3315): 50S ribosomal subunit protein L22 [Translation, ribosomal structure and biogenesis]
- rpsS (b3316): 30S ribosomal subunit protein S19 [Translation, ribosomal structure and biogenesis]
- rplB (b3317): 50S ribosomal subunit protein L2 [Translation, ribosomal structure and biogenesis]
- rplW (b3318): 50S ribosomal subunit protein L23 [Translation, ribosomal structure and biogenesis]
- rplD (b3319): 50S ribosomal subunit protein L4 [Translation, ribosomal structure and biogenesis]
- rplC (b3320): 50S ribosomal subunit protein L3 [Translation, ribosomal structure and biogenesis]
- rpsJ (b3321): 30S ribosomal subunit protein S10 [Translation, ribosomal structure and biogenesis]
- rplA (b3984): 50S ribosomal subunit protein L1 [Translation, ribosomal structure and biogenesis]
- zraP (b4002): zinc responsive, periplasmic protein with chaperone activity [Cell motility]
- priB (b4201): primosomal replication protein N [Replication, recombination and repair]
- rpsR (b4202): 30S ribosomal subunit protein S18 [Translation, ribosomal structure and biogenesis]
- rplI (b4203): 50S ribosomal subunit protein L9 [Translation, ribosomal structure and biogenesis]
